# Gonadotropin releasing hormone family (GNRH)

Organism: Homo sapiens
Source: HGNC gene groups

Gonadotropin-releasing hormone (GNRH) is secreted in a pulsatile fashion from hypothalamic neurons into the portal circulation, where GNRH receptors on the anterior pituitary are activated with subsequent secretion of follicle-stimulating hormone (FSH) and luteinizing hormone (LH). FSH and LH target the gonads and regulate the secretion of steroid hormones. In mammals, two types of GNRH have been found: GNRH1 and GNRH2. GNRH1 is secreted from the hypothalamus, whereas both types are present in several organs and tissues of the body, e.g., neural tissue, where they exert neuroendocrine, paracrine, and autocrine functions in the central and peripheral nervous system. TBoth GNRH1 and GNRH2 act through the same receptor, GNRHR. References: PMID:28638366, PMID:16140177.

Members (2):
- GNRH1 (gonadotropin releasing hormone 1)
- GNRH2 (gonadotropin releasing hormone 2)

Identifier: HGNC group 3639
Parent terms: subgroup of Neuropeptides
